Organism: Homo sapiens
Source: Gene Ontology annotations
Aspect: molecular function
Evidence codes: IDA direct assay; IGI genetic interaction; IPI physical interaction

Genes annotated directly (3):
- RAMP1: enables, IPI with CALCR PMID:14722252
- RAMP3: enables, IGI with IAPP, CALCR (part of amylin receptor signaling pathway) PMID:22500019
- CALCR: enables, IPI with RAMP1 PMID:14722252; IGI with RAMP1, CALCA, RAMP1, IAPP (part of amylin receptor signaling pathway) PMID:22500019; IDA (part of adenylate cyclase-activating G protein-coupled receptor signaling pathway; part of amylin receptor 1 signaling pathway; has input GNAS) PMID:35324283; IDA (part of adenylate cyclase-activating G protein-coupled receptor signaling pathway; part of amylin receptor 2 signaling pathway; has input GNAS) PMID:35324283; 2 more

Complexes and other annotated entities (3):
- Amylin receptor 1 complex: enables, IGI with CALCA, IAPP, UniProtKB:P12969-PRO_0000004122, ADM PMID:22500019
- Amylin receptor 2 complex: enables, IGI with UniProtKB:P12969-PRO_0000004122, ADM PMID:22500019
- Amylin receptor 3 complex: enables, IGI with IAPP PMID:22500019

GO term: amylin receptor activity
Combining with amylin to initiate a change in cell activity.
Identifier: GO:0097643
Parent terms: is a calcitonin family receptor activity
